GO term: stereocilium tip
Species: Drosophila melanogaster
Database: Gene Ontology annotations
Description: A distinct compartment at the tip of a stereocilium, distal to the site of attachment to the apical cell surface. It consists of a dense matrix bridging the barbed ends of the stereocilium actin filaments with the overlying plasma membrane, is dynamic compared to the shaft, and is required for stereocilium elongation.
Identifier: GO:0032426
Parent terms: is a cellular anatomical structure; part of stereocilium
Aspect: cellular component
Evidence codes: IBA biological aspect of ancestor

Genes annotated directly (2):
- CG5921 (uncharacterized protein): is active in, IBA
- dysc (dyschronic): is active in, IBA
